Stage III Breast Cancer AJCC v6
Homo sapiens, DisGeNET, all sources

UMLS: C0278487
Class: Neoplastic Process

Score below 0.1, mostly text-mined (12):
BRCA1, TP53, CHEK2, BCL2, BRCA2, CYP19A1, ERBB2, MDM2, MT-CO2, PGR, TARBP2, SMUG1
